Gene set: Neural tube defects
Species: Homo sapiens
Database: Enrichr library PheWeb 2019
Set type: genes mapped to variants associated with a trait
Resource: http://pheweb.sph.umich.edu/

Genes (14):
- IRX3 (iroquois homeobox 3)
- FN1 (fibronectin 1)
- ADCY9 (adenylate cyclase 9)
- SLC25A33 (solute carrier family 25 member 33)
- SGCZ (sarcoglycan zeta)
- MAP2K5 (mitogen-activated protein kinase kinase 5)
- SSH2 (slingshot protein phosphatase 2)
- FHIT (fragile histidine triad diadenosine triphosphatase)
- EPHA5 (EPH receptor A5)
- IQCH (IQ motif containing H)
- NAA60 (N-alpha-acetyltransferase 60, NatF catalytic subunit)
- AC025283.2
- DTWD2 (DTW motif tRNA-uridine aminocarboxypropyltransferase 2)
- PLCB1 (phospholipase C beta 1)
